Organism: Homo sapiens
Source: Enrichr library Rare Diseases GeneRIF ARCHS4 Predictions
Set type: genes associated with a disease
Resource: https://www.ncbi.nlm.nih.gov/gene/about-generif

Genes (200):
ACSL1, ADAM8, ADCY7, ADGRE2, ADORA2A, ADPRH, ALOX5, AMPD3, AP5B1, APOBR, ARAP1, ARHGAP30, ARHGAP31, ARHGAP45, ARHGEF2, ARID5A, ARRB2, BCL3, C3AR1, C5AR1, CCR1, CCR5, CCRL2, CD14, CD163,
CD274, CD4, CD40, CD53, CD68, CEBPB, CH507-9B2.1, CHST11, CSF1R, CSK, CTSS, CTSZ, CYBA, CYBB, CYTH1, CYTH4, DHX58, DOCK2, DUSP5, EFHD2, EHBP1L1, EHD1, ELF4, ELL, EMILIN2,
FCGR2B, FCGRT, FERMT3, FGR, FMNL1, FMNL3, GBP2, GMIP, GNAI2, GPR132, GPR84, GPSM3, GRAMD1A, GRK2, GRN, HCK, HCLS1, HELZ2, HK3, HLA-A, HLA-B, ICAM1, IFI30, IFIH1, IFNGR2,
IL10RA, IL1RN, IL27, IL4R, IRAK2, IRF1, IRF5, ITGAX, KLF13, LAP3, LAPTM5, LCP1, LCP2, LGALS9, LILRA3, LILRB1, LILRB2, LILRB3, LILRB4, LITAF, LYN, MAN2B1, MAPKAPK2, MGAT1, MMP19,
MOB3C, MSC, MX2, MYO1G, MYO9B, NADK, NCF1, NCF1B, NCF1C, NCF2, NCKAP1L, NFKB1, NFKB2, NFKBIE, NINJ1, NLRC5, NOD2, NPL, OAS2, OASL, OGFR, OSCAR, PARP10, PARP12, PARP14,
PFKFB3, PIK3AP1, PIK3R5, PILRA, PIM3, PLAUR, PLEKHO1, PLEKHO2, PML, PPM1M, PPP1R18, PRKCD, PSAP, PTPN1, RAB35, RAPGEF1, RASSF5, RELB, RELT, RHOG, RNF19B, RPS6KA1, SBNO2, SH3BP1, SIGLEC1,
SIGLEC9, SIPA1, SIRPA, SLAMF1, SLAMF7, SLC15A3, SLC2A6, SLC43A2, SMAP2, SOCS1, SOCS3, SOD2, SPHK1, SPI1, SQOR, SRC, STAT5A, STAT6, STK40, STX11, STXBP2, SUSD6, TAP1, TCIRG1, TFEB,
TGFB1, THEMIS2, TICAM1, TLR2, TLR4, TLR8, TMEM127, TNF, TNFAIP2, TNFAIP8, TNFRSF14, TNFRSF1B, TNIP1, TOM1, TRAF1, TRIM25, TYK2, TYMP, UNC93B1, VASP, VAV1, WAS, WIPF1, ZC3H12A, ZNFX1

Gene list: Central nervous system lymphoma primary
